# IL6R

Organism: Homo sapiens
Source: Harmonizome dataset Pathway Commons Protein-Protein Interactions
Set type: interacting protein
Association: protein-protein associations from low-throughput or high-throughput protein-protein interaction data
Measurement: association by data aggregation

interleukin 6 receptor. This gene encodes a subunit of the interleukin 6 (IL6) receptor complex. Interleukin 6 is a potent pleiotropic cytokine that regulates cell growth and differentiation and plays an important role in the immune response. The IL6 receptor is a protein complex consisting of this protein and interleukin 6 signal transducer (IL6ST/GP130/IL6-beta), a receptor subunit also shared by many other cytokines. Dysregulated production of IL6 and this receptor are implicated in the pathogenesis of many diseases, such as multiple myeloma, autoimmune diseases and prostate cancer. Alternatively spliced transcript variants encoding distinct isoforms have been reported. A pseudogene of this gene is found on chromosome 9.[provided by RefSeq, May 2011] (NCBI Entrez Gene Database, 3570)

Genes (37):
ADRB2, CNTF, ERAP1, FOXO1, GAB1, GAB2, GRB2, IL6, IL6ST, IRS1, IRS2, JAK1, JAK3, MAGI1, MAP2K1, MAP2K2, MAP2K6, MAPK1, MAPK3, MITF, PIAS1, PIAS3, PIK3CA, PIK3CB, PTPN11,
PTPRE, SHC1, SLA2, SOCS3, SOS1, SOS2, SRC, STAT1, STAT3, VAV1, WWP1, WWP2

Link: http://www.ncbi.nlm.nih.gov/gene/3570
